Organism: Homo sapiens
Source: DisGeNET, all sources
Class: Finding

Score 0.1 to 0.3 (71):
ACVR1 ATP1A3 ATP6V1A ATRX CDC42 CDH3 DLX3 EIF2S3 FGF3 GALNS GLB1 GUSB IDS LTBP3 MAN2B1 KMT2A NONO PIGA PRKD1 RAD21 RAP1A RAP1B RPS6KA3 SMARCA2 SSR4
TBCD TCF4 UBE3A KDM6A PCGF2 AIMP2 KMT2D SMC1A TP63 EED AIP SMC3 TRIP12 CHST3 PIGL TBX4 IFT140 ZEB2 CERT1 KDM1A NIPBL SIN3A IFT52 RDH11 LARP7
TSPEAR-AS1 TSPEAR SETD5 PACS1 IFT122 MBD5 HDAC8 CCDC47 TBC1D24 ARID1B WDR35 ZSWIM6 TBL1XR1 WDR26 NECTIN4 GPR101 ACP4 IFT43 B3GLCT AFG2A KANSL1

Disease: Widely spaced teeth
UMLS: C1844813
